Organism: Danio rerio
Source: Gene Ontology annotations
Aspect: molecular function
Evidence codes: IBA biological aspect of ancestor

Genes annotated directly: enables, IBA (6):
ttyh1, ano2a, ttyh3b, ttyh3a, ano2b, ttyh2l

GO term: intracellularly calcium-gated chloride channel activity
Enables the transmembrane transfer of chloride by a channel that opens in response to stimulus by a calcium ion or ions. Transport by a channel involves catalysis of facilitated diffusion of a solute (by an energy-independent process) involving passage through a transmembrane aqueous pore or channel, without evidence for a carrier-mediated mechanism.
Identifier: GO:0005229
Synonyms: intracellular calcium activated chloride channel activity
Parent terms: is a chloride channel activity; is a ligand-gated monoatomic anion channel activity; is a intracellularly calcium-gated channel activity
